# Ethionamide

Organism: Homo sapiens
Source: Harmonizome dataset CTD Gene-Chemical Interactions
Set type: chemical
Association: gene-chemical associations by manual literature curation
Measurement: association by literature curation

A thiocarboxamide that is pyridine-4-carbothioamide substituted by an ethyl group at position 2. (Chemical Entities of Biological Interest Ontology, CHEBI_4885)

Genes (11):
IL10, CCL5, TNF, IL6, IL1A, IL12B, CCL2, CXCL10, LEP, VEGFA, IL1B

Link: http://ctdbase.org/detail.go?type=chem&acc=D005000
